# glycogen storage disease

Organism: Drosophila melanogaster
Source: Alliance of Genome Resources disease annotations
Evidence codes: IEA electronic annotation

A glycogen metabolism disorder that has material basis in enzymes deficiencies necessary in the processing of glycogen synthesis or breakdown within muscles, liver, and other cell types.

Associated genes (11):
- CG7882 (uncharacterized protein): implicated via orthology, IEA based on SLC2A2 (Hsa)
- sut2 (sugar transporter 2): implicated via orthology, IEA based on SLC2A2 (Hsa)
- SNF4Agamma (SNF4/AMP-activated protein kinase gamma subunit): implicated via orthology, IEA based on PRKAG2 (Hsa)
- PhKgamma (Phosphorylase kinase gamma): implicated via orthology, IEA based on PHKG2 (Hsa), Phkg2 (Rno)
- Glyp (Glycogen phosphorylase): implicated via orthology, IEA based on PYGL (Hsa), pygl-1 (Cel)
- sut1 (sugar transporter 1): implicated via orthology, IEA based on SLC2A2 (Hsa)
- CG7766 (uncharacterized protein): implicated via orthology, IEA based on PHKA1 (Hsa), PHKA2 (Hsa)
- Gyg (Glycogenin): implicated via orthology, IEA based on GYG1 (Hsa)
- Pfk (Phosphofructokinase): implicated via orthology, IEA based on PFK1 (Sce), PFK2 (Sce)
- sut3 (sugar transporter 3): implicated via orthology, IEA based on SLC2A2 (Hsa)
- Glys (Glycogen synthase): implicated via orthology, IEA based on GYS2 (Hsa)

Further genes annotated to more specific terms (13):
AGBE, Ald1, CG7059, CG8475, CG9485, Eno, G6P, Lamp1, Ldh, Pglym78, Pglym87, Pgm1, sima

Identifier: DOID:2747
Synonyms: glycogenoses; glycogenosis; glycogen storage diseases
Parent terms: is a glycogen metabolism disorder
Child terms with annotated genes: Danon disease (1); glycogen storage disease XV (1); glycogen storage disease IX (3); liver glycogen storage disease (1); muscle glycogen storage disease (1); glycogen storage disease X (3); glycogen storage disease XI (1); glycogen storage disease XII (1); glycogen storage disease XIII (1); congenital disorder of glycosylation It (1); glycogen storage disease I (1); lethal congenital glycogen storage disease of heart (1); glycogen storage disease VII (2); glycogen storage disease V (2); glycogen storage disease III (1); glycogen storage disease IV (1); glycogen storage disease VI (1)
